# abolished protein localization to mitotic spindle polar microtubules during anaphase B

Organism: Schizosaccharomyces pombe
Source: PomBase single-locus phenotype annotations

A cell phenotype observed in the vegetative growth phase of the life cycle in which the localization of a protein to the mitotic spindle polar microtubules during anaphase B does not occur.

Genes whose perturbation gives this phenotype (2):
- clp1 (Cdc14 family protein phosphatase Clp1): clp1delta (deletion, microscopy) PMID:34080538
- dis1 (TOG/XMAP215 microtubule plus end tracking polymerase Dis1): dis1-6E (amino_acid_mutation, Not assayed or wild type, microscopy) PMID:34080538

Identifier: FYPO:0009113
Synonyms: abolished protein localisation to interpolar microtubules during mitotic anaphase B; abolished protein localisation to mitotic spindle polar microtubules during anaphase B; abolished protein localization to interpolar microtubules during mitotic anaphase B
Parent terms: is a abolished protein localization to mitotic spindle during mitosis
